Organism: Homo sapiens
Source: Enrichr library Rummagene signatures
Set type: gene sets mined from supplementary tables of open-access papers
Resource: https://rummagene.com/

Labelled up (22):
- ALOXE3 (arachidonate epidermal lipoxygenase 3)
- CCL5 (C-C motif chemokine ligand 5)
- CH25H (cholesterol 25-hydroxylase)
- DHRS2 (dehydrogenase/reductase 2)
- DUSP15 (dual specificity phosphatase 15)
- FAP (fibroblast activation protein alpha)
- GBP5 (guanylate binding protein 5)
- IFNB1 (interferon beta 1)
- IFNL1 (interferon lambda 1)
- IFNL2 (interferon lambda 2)
- IFNL3 (interferon lambda 3)
- MT1X (metallothionein 1X)
- MT2A (metallothionein 2A)
- NHSL2 (NHS like 2)
- OR2B2 (olfactory receptor family 2 subfamily B member 2)
- OR2B6 (olfactory receptor family 2 subfamily B member 6)
- RTL9 (retrotransposon Gag like 9)
- SCN3A (sodium voltage-gated channel alpha subunit 3)
- SERPINA10 (serpin family A member 10)
- SLC1A3 (solute carrier family 1 member 3)
- SP8 (Sp8 transcription factor)
- TNFSF14 (TNF superfamily member 14)

Gene list: PMC8123525-mmc8.xls-up-regulated circRNAs-target
Study: PMC8123525
